# GOMF_MONOATOMIC_ANION_TRANSMEMBRANE_TRANSPORTER_ACTIVITY

Organism: Homo sapiens
Source: MSigDB 2026.2.Hs, GO molecular function

monoatomic anion transmembrane transporter activity

Members (140):
ANO1, ANO10, ANO2, ANO3, ANO4, ANO5, ANO6, ANO7, ANO8, ANO9, APOL1, AQP6, BEST1, BEST2, BEST3, BEST4, BSND, CCT8L2, CFTR, CHGB, CLCA1, CLCA2, CLCA4, CLCC1, CLCN1,
CLCN2, CLCN3, CLCN4, CLCN5, CLCN6, CLCN7, CLCNKA, CLCNKB, CLIC1, CLIC2, CLIC3, CLIC4, CLIC6, DCD, FXYD3, GABRA1, GABRA2, GABRA3, GABRA5, GABRB1, GABRB2, GABRB3, GABRD, GABRE, GABRG2,
GABRG3, GABRP, GABRQ, GABRR1, GABRR2, GABRR3, GLRA1, GLRA2, GLRA3, GLRB, GPHRA, GPHRB, LRRC8A, LRRC8B, LRRC8C, LRRC8D, LRRC8E, MCOLN1, MCOLN3, MFSD8, OCA2, P2RX5, PACC1, PANX1, SLC12A1,
SLC12A2, SLC12A3, SLC12A4, SLC12A5, SLC12A6, SLC12A7, SLC12A8, SLC12A9, SLC13A1, SLC17A3, SLC17A6, SLC17A7, SLC17A8, SLC18A1, SLC18A2, SLC19A1, SLC1A1, SLC1A2, SLC1A4, SLC1A7, SLC22A1, SLC25A14, SLC25A27, SLC26A1, SLC26A10P,
SLC26A11, SLC26A2, SLC26A3, SLC26A4, SLC26A5, SLC26A6, SLC26A7, SLC26A8, SLC26A9, SLC39A14, SLC4A1, SLC4A10, SLC4A2, SLC4A3, SLC4A4, SLC4A5, SLC4A7, SLC4A8, SLC4A9, SLC5A5, SLC5A6, SLC5A8, SLC6A1, SLC6A11, SLC6A12,
SLC6A13, SLC6A2, SLC6A3, SLC6A4, SLC6A6, SLC6A8, TMC4, TMEM87A, TTYH1, TTYH2, TTYH3, UCP2, VDAC1, VDAC2, VDAC3

Exact source: GO:0008509
